protein localization to cell junction
Mus musculus, Gene Ontology annotations

A process in which a protein is transported to, or maintained in, a location within a cell junction.

Identifier: GO:1902414
Synonyms: protein localisation in cell junction; protein localisation to cell junction; protein localization in cell junction
Parent terms: is a intracellular protein localization
Child terms with annotated genes: protein localization to synapse (86); protein localization to cell-cell junction (25)
Aspect: biological process
Evidence codes: IBA biological aspect of ancestor; IDA direct assay; IEA electronic annotation; IMP mutant phenotype; ISO sequence orthology; ISS sequence or structural similarity

Genes annotated directly (10):
- Fermt2 (fermitin family member 2): acts upstream of or within, ISO
- Jam3 (junction adhesion molecule 3): involved in, IEA; ISO
- Marveld3 (MARVEL (membrane-associating) domain containing 3): acts upstream of or within, ISO
- Nectin3 (nectin cell adhesion molecule 3): acts upstream of or within, IDA PMID:22512338; IMP PMID:22512338
- Lamtor3 (late endosomal/lysosomal adaptor, MAPK and MTOR activator 3): acts upstream of or within, IMP (occurs in focal adhesion; has input Pxn) PMID:24841562
- Lamtor2 (late endosomal/lysosomal adaptor, MAPK and MTOR activator 2): acts upstream of or within, IMP (occurs in focal adhesion; has input Pxn) PMID:24841562
- Kif3a (kinesin family member 3A): involved in, ISO
- Afdn (afadin, adherens junction formation factor): acts upstream of or within, IMP PMID:22512338
- Heg1 (heart development protein with EGF-like domains 1): involved in, ISS; ISO
- Nectin1 (nectin cell adhesion molecule 1): acts upstream of or within, IDA PMID:22512338 | involved in, IBA

Further genes annotated to more specific terms (110):
Actb Actg1 Actn4 Adam22 Ank3 Arhgef18 Asic2 Baiap2 Bsn C1ql2 C1ql3 Cacng2 Cacng3 Cacng7 Cdh5 Cdk5 Cgnl1 Clstn1 Cnih3 Colq Cttn Dag1 Dlg1 Dlg2 Dlg3
Dlg4 Dlg5 Dlgap1 Dsp Erbb2 Erbb4 Exoc4 F11r Flna Git1 Gnai1 Gphn Gpsm2 Grin1 Grin2a Grin2c Grip1 Grip2 Hepacam Homer1 Hspb1 Hspg2 Ildr1 Jak1 Kif5a
Kif5b Kif5c Klc1 Lgi1 Lhfpl4 Lrrc7 Lrrtm1 Lsr Map1a Mapk10 Mapk8 Mapk8ip3 Mapk9 Mecp2 Mpp4 Mpp7 Mylk Neto1 Neto2 Nlgn1 Nlgn2 Nphs1 Nptx1 Nptx2 Nptxr
Nrxn1 Nrxn2 Nrxn3 Nsg1 Olfm2 Pak2 Pclo Rab11a Rab27b Rab8a Rapsn Reln Ric1 Sacm1l Scrib Shank1 Slitrk3 Snap23 Snap47 Sptbn4 Stau1 Stau2 Stx3 Stx4a Sv2a
Tjp1 Tjp2 Tjp3 Vamp2 Vamp4 Vps35 Vwc2 Zdhhc12 Zdhhc15 Zdhhc2
